Organism: Homo sapiens
Source: Probes & Drugs

Targets (6):
- NGFG: biochemical pActivity 4.64
- F2 (coagulation factor II, thrombin): biochemical pActivity 4.76
- PLG (plasminogen): biochemical pActivity 4.29
- PLAU (plasminogen activator, urokinase): biochemical pActivity 5.23
- PRSS1 (serine protease 1): biochemical pActivity 5.11
- KLKB1 (kallikrein B1): biochemical pActivity 4.65

Compound: PD243424
